Organism: Homo sapiens
Source: Gene Ontology annotations
Aspect: cellular component
Evidence codes: IDA direct assay

Genes annotated directly (1):
- NUMA1 (nuclear mitotic apparatus protein 1): located in, IDA PMID:12445386

GO term: cytoplasmic microtubule bundle
Any microtubule bundle that is part of a cytoplasm.
Identifier: GO:1905720
Synonyms: microtubule bundle of cytoplasm; microtubule fascicle of cytoplasm
Parent terms: is a microtubule bundle; part of cytoplasm
